Gene list: Dynein heavy chain
Organism: Homo sapiens
Source: Harmonizome dataset InterPro Predicted Protein Domain Annotations
Set type: protein domain
Association: protein-protein domain associations by sequence similarity to domain signatures
Measurement: association by computational motif search
Link: https://www.ebi.ac.uk/interpro/entry/IPR026983

Genes (15):
- DNAH1 (dynein axonemal heavy chain 1)
- DNAH10 (dynein axonemal heavy chain 10)
- DNAH11 (dynein axonemal heavy chain 11)
- DNAH12 (dynein axonemal heavy chain 12)
- DNAH14 (dynein axonemal heavy chain 14)
- DNAH2 (dynein axonemal heavy chain 2)
- DNAH3 (dynein axonemal heavy chain 3)
- DNAH5 (dynein axonemal heavy chain 5)
- DNAH6 (dynein axonemal heavy chain 6)
- DNAH7 (dynein axonemal heavy chain 7)
- DNAH8 (dynein axonemal heavy chain 8)
- DNAH9 (dynein axonemal heavy chain 9)
- DNHD1 (dynein heavy chain domain 1)
- DYNC1H1 (dynein cytoplasmic 1 heavy chain 1)
- DYNC2H1 (dynein cytoplasmic 2 heavy chain 1)
